Chronic lymphocytic thyroiditis
Homo sapiens, Enrichr library PheWeb 2019

Set type: genes mapped to variants associated with a trait
Resource: http://pheweb.sph.umich.edu/

Genes (12):
- MCPH1 (microcephalin 1)
- MOB3B (MOB kinase activator 3B)
- EMP1 (epithelial membrane protein 1)
- PCDH9 (protocadherin 9)
- CNTNAP2 (contactin associated protein 2)
- PI4K2B (phosphatidylinositol 4-kinase type 2 beta)
- KIF26A (kinesin family member 26A)
- TERF1 (telomeric repeat binding factor 1)
- CAAP1 (caspase activity and apoptosis inhibitor 1)
- VRK1 (VRK serine/threonine kinase 1)
- ACYP2 (acylphosphatase 2)
- CDIN1 (CDAN1 interacting nuclease 1)
